# pyruvate fermentation to lactate

Organism: Rattus norvegicus
Source: Gene Ontology annotations
Aspect: biological process
Evidence codes: IBA biological aspect of ancestor; ISO sequence orthology; ISS sequence or structural similarity

The anaerobic chemical reactions and pathways resulting in the breakdown of pyruvate into D-lactate or L-lactate.

Genes annotated directly (3):
- Htt (huntingtin): acts upstream of or within, ISO
- Ldha (lactate dehydrogenase A): acts upstream of or within, ISO | involved in, IBA
- Ldhc (lactate dehydrogenase C): acts upstream of or within, ISS; ISO | involved in, IBA

Genes annotated directly: involved in, IBA (4):
ENSRNOG00000068011, Ldhb, ENSRNOG00000068651, Ldhal6b

Identifier: GO:0019244
Synonyms: lactate anabolism from pyruvate; lactate biosynthetic process from pyruvate; lactate formation from pyruvate; lactate synthesis from pyruvate
Parent terms: is a lactate metabolic process; is a pyruvate fermentation
